# central nervous system segmentation (GO:0035283)

Organism: Mus musculus
Source: miEAA, GO Annotations indirect mature

microRNAs (6):
- mmu-miR-124-5p
- mmu-miR-1264-3p
- mmu-miR-17-5p
- mmu-miR-26a-5p
- mmu-miR-335-3p
- mmu-miR-9-5p
